histone H2AXY142 kinase activity
Sus scrofa, Gene Ontology annotations

Catalysis of the reaction: histone H2AX-tyrosine (position 142) + ATP = (histone H2AX-phosphotyrosine (position 142) + ADP. This reaction is the addition of a phosphate group to the serine residue at position 142 of histone variant H2AX.

Identifier: GO:0140801
Synonyms: gamma-H2AX-S142 kinase activity; histone H2AX-Y142 kinase activity; histone kinase activity (H2AX-Y142 specific)
Parent terms: is a protein tyrosine kinase activity; is a histone H2AX kinase activity
Aspect: molecular function
Evidence codes: IEA electronic annotation

Genes annotated directly (1):
- BAZ1B (bromodomain adjacent to zinc finger domain 1B): enables, IEA
